Organism: Homo sapiens
Source: Enrichr library COVID-19 Related Gene Sets 2021
Set type: gene sets from coronavirus studies: infection signatures, host interactors and screen hits
Resource: https://maayanlab.cloud/covid19/

Genes (495):
ABCA13, ABCA9, ABCB6, ABHD14A-ACY1, ACBD7, ACE2, ACER3, ACKR2, ACO1, ACSS1, ACTR2, ADAM29, ADAM32, ADAM9, ADAMTSL3, ADCY2, ADH4, AFMID, AHCYL2, AKR1B10, ALDH1L1, ALDH1L2, ALDH2, ALDH6A1, ALG11,
ALG14, ANGPTL4, AP1S3, AP2M1, APLP2, APOBEC3C, APOOL, AQP1, ARHGAP28, ARL10, ARSD, AS3MT, ASTN2, ATP10B, ATP1A1, ATP6V0A2, ATXN3, BCAS1, BCKDHA, BCO2, BEST1, BNIP3, BNIP3L, BPNT1, BRCC3,
BTBD19, C5AR2, CA12, CA5A, CADM4, CALU, CAMK2A, CBX6, CCBE1, CCDC122, CCDC169, CCDC180, CCDC27, CCDC69, CD24, CD3G, CD74, CD84, CD96, CDH6, CDH7, CEACAM8, CES4A, CHRNB4, CHST6,
CLDN10, CLDN2, CLMP, CNDP1, CNNM1, CNR2, COL28A1, CPM, CRACR2A, CRCP, CREG2, CRTAM, CRYM, CRYZ, CTCFL, CTRC, CTSE, CXADR, CYB5R3, CYBRD1, CYP1A2, CYP27C1, CYP46A1, CYP4F3, CYP4F8,
CYSLTR1, DACT3, DAPK2, DAW1, DBT, DCDC1, DENND2C, DISP2, DNAJC22, DNASE1L3, DRAXIN, DSEL, DSG2, DSG3, DTWD2, DUSP19, DZANK1, EDEM1, EFHD2, EIF2S3, ERLIN2, EXOSC6, F2R, FAM186A, FAM227A,
FAM234B, FAM78B, FBXO15, FCAR, FCF1, FGF13, FGF5, FGFR3, FITM2, FKBP14, FLRT2, FN3K, FRRS1L, FSCN1, FTO, FUCA2, GABPB2, GABRB3, GABRG3, GALM, GALNT3, GALR1, GANAB, GAS7, GATC,
GGT6, GLG1, GNE, GNG12, GNG7, GNL3L, GNPNAT1, GNS, GOLGA6C, GOLIM4, GP2, GPALPP1, GPLD1, GPR107, GPR155, GPR157, GRM2, GSDMA, GSR, GSTT2, GTF2H3, HACD2, HACD3, HAMP, HIF3A,
HOGA1, HS2ST1, HSD17B13, HSD17B2, ICA1L, IDO2, IFNAR1, IGFBP3, IGSF6, IL21R, ITGA11, ITK, ITM2A, ITM2C, IVD, JAK3, JAKMIP2, JSRP1, KCNA7, KCNB1, KCNE3, KCNG4, KCNJ16, KCNJ6, KCNK6,
KIAA0930, KIAA1328, KIF6, KITLG, KLC3, KLHL33, KLK11, KLK2, KLK6, KLRD1, KRT26, L3MBTL4, LANCL1, LEPROT, LGSN, LHPP, LILRA2, LILRB4, LIN28A, LRAT, LRPAP1, LRRC19, LRRC2, LRRC74B, LRRN3,
LUZP2, LY6K, LYRM7, LYZ, MACROD2, MAGT1, MAN1C1, MASP1, MAST3, MAVS, MCCC1, MCF2L2, MCFD2, MEDAG, MEFV, MELTF, MGAM2, MGAT4C, MGLL, MIPOL1, MLEC, MMACHC, MOB1A, MOGAT3, MORN1,
MPV17L, MR1, MROH7, MRPL42, MS4A2, MTFR1, MYLK3, MYT1L, NAALADL2, NANOG, NCMAP, NCR3LG1, NDRG1, NDRG2, NIPAL3, NLRC3, NNT, NOTCH3, NPIPA5, NT5DC3, NUGGC, NUPR1, NXPE3, OAT, OLFM4,
OLFML2A, OPA3, OPRD1, OR11A1, ORAI2, PAG1, PAIP2B, PAK3, PAPPA, PARM1, PBXIP1, PCDH11Y, PCDH9, PCDHA4, PCDHGA5, PCDHGA6, PCDHGB5, PCDHGB7, PCSK7, PCYOX1, PCYT1B, PDGFD, PDK1, PDP2, PDZK1IP1,
PECAM1, PEX26, PGBD4, PGK1, PIGM, PIGN, PIGR, PLCXD1, PLCXD3, PLEKHB1, PLIN1, PLIN2, PLS1, PLXDC1, PNMA2, PNPO, POFUT4, POU2AF1, POU5F2, PPARA, PPARGC1B, PPEF2, PPIL6, PPT1, PRKACA,
PRKCSH, PRODH, PROM1, PROM2, PROSER3, PRR11, PRSS33, PSAP, PTCHD1, PTCHD4, QSOX1, RAB29, RAB3B, RARRES1, RBMS3, RCSD1, RHBG, RHOBTB3, RNF125, RNF128, RPAP2, RUNDC3A, RYR2, RYR3, SACK1A,
SACK1F, SBF2, SCIN, SCML4, SCN3B, SCNN1A, SCRG1, SEC14L5, SEC22B, SEC62, SERINC5, SERPINA4, SERPINB1, SGCB, SHH, SHISA9, SLC11A1, SLC14A1, SLC16A1, SLC16A3, SLC16A7, SLC1A6, SLC24A4, SLC26A8, SLC28A2,
SLC29A4, SLC2A10, SLC31A1, SLC35A3, SLC35E3, SLC35G5, SLC39A10, SLC44A4, SLC4A8, SLC60A2, SLC6A14, SLC6A8, SLC9A4, SLCO1A2, SLCO1B3, SLITRK5, SMAD9, SND1, SNTB2, SNX22, SNX27, SORL1, SORT1, SPN, SPOCK2,
ST18, ST8SIA4, STARD9, STC1, STOM, SULT1A1, SV2B, SYAP1, SYNE3, SYT11, SYT12, TCF23, TCF7, TCN1, TCTN2, TERB1, TEX15, TFAP4, TFPI2, TFRC, TIMP2, TLCD2, TM4SF4, TM9SF3, TMBIM6,
TMED2, TMED4, TMEM120B, TMEM130, TMEM164, TMEM192, TMEM212, TMEM213, TMEM245, TMEM45A, TMEM47, TMOD3, TMPRSS4, TMT1A, TNFRSF19, TNNC1, TNNT2, TNS1, TNS4, TRABD2A, TRIM72, TRMT2B, TRPM8, TSHZ2, TTC22,
TTPA, TTR, TTYH3, TUBA4A, TXNRD1, UGDH, UGT1A10, UGT1A6, UGT2B15, UPB1, USHBP1, USP8, VENTX, VIL1, VTCN1, VWA5B1, WFDC1, WFDC2, WNT2B, WTIP, XKR4, XRCC2, ZBTB8A, ZBTB8B, ZC3H12D,
ZDHHC15, ZFP42, ZNF347, ZNF397, ZNF471, ZNF492, ZNF528, ZNF556, ZNF587, ZNF70, ZNF713, ZNF714, ZNF780B, ZNF793, ZNF814, ZNF835, ZNF844, ZNF891, ZNF99, ZPLD1

Gene set: 500 genes down-regulated by SARS-CoV-2 in human Calu3 cells at 12h from GSE148729
Study: GSE148729
